Set: Human betaherpesvirus 6 U31, large tegument protein (gene: U31)
Species: Homo sapiens
Database: Enrichr library Virus-Host PPI P-HIPSTer 2020
Set type: human proteins that interact, or are predicted to interact, with a virus or viral protein
Resource: http://phipster.org/

Genes (76):
FAF1 EPB41L3 PCNA UBQLN1 YOD1 UBL7 UBL4A UBL5 SUMO1 ESR1 FRMD5 SUMO3 NF2 UBB UBL4B YWHAH RPS27A USP48 SHARPIN TMUB2 USP4 UBTD1 ISG15 YWHAQ UBQLNL
EPB41L5 UBC EPB41L1 MIDN TBCB UHRF1 TMUB1 SDE2 BAG6 MYLIP RAD23A HERPUD1 RB1 UBLCP1 DDI2 UBQLN3 UBA52 UHRF2 UBQLN4 FRMPD3 RBL2 IQUB EPB41L2 PTPN3 SF3A1
VCPIP1 DDI1 UBTD2 UBD UBFD1 RBCK1 GGNBP1 RAD23B FBXO7 OASL RB1CC1 NBR1 SUMO2 NUB1 ANKUB1 PARD6G TECRL FAU TBCEL NEDD8 HERPUD2 RBL1 EP300 UBQLN2 ZFAND4
USP11
